M1 macrophage, Undefined, Undefined
Mus musculus, CellMarker 2.0

Cell Ontology: CL:0000863
Papers: Single-cell sequencing reveals antitumor characteristics of intratumoral immune cell in old mice. Journal for immunotherapy of cancer 2021 (PMID 34642245)
Tissue: Undefined
Condition: Undefined

Marker genes (4):
- Ccl9 (C-C motif chemokine ligand 9): experiment (PMID 34642245)
- Cd86 (CD86 antigen): experiment (PMID 34642245)
- Cxcl10 (C-X-C motif chemokine ligand 10): experiment (PMID 34642245)
- Ly6a (lymphocyte antigen 6 family member A): experiment (PMID 34642245)
